Rimcazole
Homo sapiens, DSigDB

Evidence: PubChem bioassay activity

Targets (6):
- CYP3A4 (cytochrome P450 family 3 subfamily A member 4): Potency 7.9433 uM
- TP53 (tumor protein p53): Potency 25.1189 uM
- CYP2C9 (cytochrome P450 family 2 subfamily C member 9): Potency 12.5893 uM
- CYP1A2 (cytochrome P450 family 1 subfamily A member 2)
- DRD1 (dopamine receptor D1)
- CYP2C19 (cytochrome P450 family 2 subfamily C member 19): Potency 3.1623 uM
